Organism: Mus musculus
Source: Enrichr library ENCODE Histone Modifications 2015 (part 1 of 2)
Set type: genes marked by a histone modification in a cell type, from ChIP-seq
Resource: http://genome.ucsc.edu/ENCODE/downloads.html

Genes (3059):
0610030E20Rik, 0610039K10Rik, 1110004F10Rik, 1110019D14Rik, 1110038F14Rik, 1110059G10Rik, 1600012H06Rik, 1700001G11Rik, 1700001K19Rik, 1700001L05Rik, 1700012D01Rik, 1700030K09Rik, 1700034H15Rik, 1700055C04Rik, 1700067K01Rik, 1700084E18Rik, 1700086O06Rik, 1700101I11Rik, 1700102P08Rik, 1700120C14Rik, 1700120K04Rik, 1810013A23Rik, 1810024B03Rik, 1810030O07Rik, 1810053B23Rik,
2010320M18Rik, 2310011J03Rik, 2410017I17Rik, 2500004C02Rik, 2510002D24Rik, 2610206C17Rik, 2610524H06Rik, 2810454H06Rik, 2810459M11Rik, 2900097C17RIK, 3000002C10Rik, 3110001I22RIK, 3110056K07Rik, 3110070M22Rik, 3830408C21Rik, 4632427E13Rik, 4833420G17Rik, 4921517D22Rik, 4930426L09Rik, 4930444M15Rik, 4930465K10Rik, 4930478L05Rik, 4930479D17Rik, 4930502E09Rik, 4930513N10Rik,
4930528A17Rik, 4930528D03Rik, 4930529C04Rik, 4930549G23Rik, 4930577N17Rik, 4930579G18Rik, 4930594C11Rik, 4931414P19Rik, 4931431C16Rik, 4933422A05Rik, 4933427D14Rik, 4933431G14Rik, 5033404E19Rik, 5033406O09Rik, 5730408K05Rik, 5730460C07Rik, 5730480H06Rik, 5830454E08Rik, 6230400D17Rik, 6330418K02Rik, 6430550D23Rik, 6430706D22Rik, 6820408C15Rik, 9130221H12Rik, 9130401M01Rik,
9230114K14Rik, 9330151L19Rik, 9530068E07Rik, 9830132P13Rik, A230056J06Rik, A330069E16Rik, A430088P11Rik, A430090L17Rik, A530013C23Rik, A630066F11Rik, A630089N07Rik, A730036I17Rik, A930041C12Rik, Aanat, Aasdhppt, Abca3, Abca7, Abcb10, Abcb4, Abcb6, Abcb8, Abcb9, Abcd1, Abce1, Abcf1,
Abcf2, Abcf3, Abcg4, Abhd11os, Abhd16a, Abhd16b, Abhd17a, Abhd2, Acaca, Acad10, Acad11, Acad12, Acad8, Acad9, Acadl, Acadm, Acads, Acadsb, Acadvl, Acap3, Acat1, Acat3, Acbd3, Acbd4, Acbd6,
Ache, Ackr1, Ackr4, Acly, Aco1, Aco2, Acot11, Acot13, Acox1, Acp1, Acp2, Acp4, Acp5, Acrbp, Acsf3, Acsl1, Acsl5, Actb, Actl10, Actl6a, Actl7a, Acy1, Acy3, Adam1b, Adam4,
Adat3, Adck5, Adcy10, Adcy6, Adcy7, Adcy9, Adh5, Adig, Adnp, Adpgk, Adprh, Adprm, Adra1b, Adra2b, Adrb2, Adrm1, Adsl, ADSS, Aebp2, Aff1, Afg1l, Afg3l1, Afg3l2, Ager, Agfg1,
Agfg2, Agpat1, Agpat4, Ahctf1, AI450353, AI467606, AI506816, AI597479, Aifm1, Aifm3, Airim, AK010878, Akip1, Akirin2, Aldh16a1, Aldh9a1, Alkbh3os1, Alkbh4, Amdhd2, Amh, Ammecr1l, Amot, Anapc1, Anapc2, Anapc4,
Anapc5, Anapc7, Angptl4, Angptl7, Angptl8, Ankle1, Ankle2, Ankmy1, Ankrd13a, Ankrd13c, Ankrd13d, Ankrd9, Anp32b, Anp32e, Aoc2, Ap1ar, Ap1g2, Ap1m1, Ap1s1, Ap2a1, Ap2a2, Ap2b1, Ap2m1, Ap2s1, Ap3b1,
Ap3d1, Ap3m1, Ap5z1, Apba3, Apbb3, Apeh, Api5, Apip, Aplf, Apoa1, Apoe, Apom, Apon, Aprt, Aqp8, Arf5, Arfgap1, Arfgap2, Arfgap3, Arfip2, Arhgap33os, Arhgap45, Arhgap5, Arhgdia, Arhgdig,
Arhgef1, Arhgef12, Arhgef25, Arhgef39, Arhgef4, Arl16, Arl4a, Arl4d, Arl5a, Arl5b, Arl8a, Arl8b, Arl9, Armc1, Armc10, Armc5, Armc6, Armc7, Armc9, Armcx2, Armcx5, Arpc3, Arrb1, Arrb2, Asap1,
Asb17os, Ascc1, Ascc2, Asnsd1, Aspdh, Aspscr1, Asrgl1, Atad2b, Atad3a, Atad5, Ate1, Atf1, Atf2, Atf4, Atf5, Atf6b, Atf7, Atf7ip, Atg13, Atg16l1, Atg2a, Atg2b, Atg3, Atg4a, Atg4b,
Atg4d, Atg5, Atg9a, Atic, Atl1, Atl2, Atl3, Atp23, Atp5f1a, Atp5f1c, Atp5f1e, Atp5if1, Atp5mc1, Atp5mc2, Atp5mc3, Atp5mf, Atp5pb, Atp6v0a1, Atp6v0a2, Atp6v0c, Atp6v0c-ps2, Atp6v0d1, Atp6v1g2, Atp8b3, Atrn,
Atxn2, Atxn3, Atxn7, Atxn7l3b, AU022252, AU040320, Aup1, Aurkaip1, Avil, Avpi1, AW209491, Axin1, B130006D01Rik, B4galt2, B930059L03Rik, B9d2, Bacc1, Bard1, Baz1a, Baz1b, Baz2a, Bbip1, Bbs1, Bbs10, BC003965,
BC005624, BC017612, BC017643, BC021614, BC024978, BC029214, BC033916, BC037704, BC048609, BC051019, BC051226, BC090627, Bckdk, Bcl10, Bcl7a, Bcl7b, Bcl7c, Bdp1, Best1, Bex3, Bex4, Bfar, Bglap2, Bicra, Bid,
Bin3, Birc2, Birc3, Birc5, Birc6, Bltp2, Bltp3a, Blvra, Blvrb, Bnip3l, Bola1, Bpnt2, Bricd5, Brk1, Brme1, Brms1l, Brwd1, Bsg, Btaf1, Btbd1, Btbd2, Btbd6, Btbd7, Btbd8, Btf3,
Btf3l4, Btg1, Btg2, Btg3, Btnl10, Btrc, Bub1, Bub1b, Bub3, Bud13, Bud31, Bysl, C130036L24Rik, C1galt1, C2cd2l, C3, C330013E15Rik, C330018D20Rik, C4a, C4b, C87436, C8g, C920021L13Rik, Ca1, Ca5a,
Cables2, Cad, Cage1, Calr, Camk2g, Camk2n2, Camkk2, Camkmt, Capn11, Capn15, Capza1, Carmil2, Cat, Catsper2, Cbfa2t3, Cbx8, Ccar1, Ccar2, Ccdc121rt3, Ccdc138, Ccdc163, Ccdc186, Ccdc28b, Ccdc71, Ccdc71l,
Ccdc74a, Ccdc85b, Ccer2, Ccn1, Ccnb1ip1, Ccrl2, Ccs, Ccsap, Cct6a, Cct6b, Cd151, Cd164, Cd24a, Cd2ap, Cd2bp2, Cd320, Cd59a, Cd59b, Cdc16, Cdc20, Cdc23, Cdc26, Cdc27, Cdc34, Cdc37,
Cdc40, Cdc42, Cdc45, Cdc5l, Cdc73, Cdca2, Cdca3, Cdca4, Cdca5, Cdca7, Cdca7l, Cdca8, Cdk2ap2, Cdk5r1, Cebpb, Cebpg, Cebpz, Cebpzos, Celsr2, Cep192, Cep250, Cep290, Cep295, Cep83os, Cers1,
Cers2, Ces2g, Cetn3, Cfap126, Cfap141, Cfap20, Cfap410, Cfap70, Cfap97, Cfb, Cfdp1, Cfl1, Cfl2, Cflar, Champ1, Chaserr, Chchd1, Chchd10, Chd1, Chd2, Chd4, Chd8, Chfr, Chka, Chkb,
Chml, Chp1, Chst14, Chtop, Chuk, Cib1, Cic, Cilk1, Cipc, Ckap2l, Cks1b, Clasp1, Clasp2, Clasrp, Clcn3, Cldn13, Cldn15, Cldn20, Clptm1l, Clspn, Cmpk1, Cmpk2, Cmtr1, Cmtr2, Cnbd2,
Cnnm3, Cnot10, Cnot12, Cnot7, Cnpy2, Cnpy4, Cntd1, Cntrob, Coa7, Coasy, Col11a2, Col23a1, Commd1, Commd2, Commd4, Commd5, Commd6, Commd8, Copb1, Copb2, Copg1, Copg2, Cops2, Cops3, Cops4,
Cops5, Cops6, Cops7a, Cops7b, Cops8, Copz1, Coq10b, Coq8b, Cox7c-ps1, Coxfa4l2, Cpeb3, Cpeb4, Cpsf1, Cpsf2, Cpsf3, Cpsf4, Cpsf7, Cpt1b, Cpt1c, Cptp, Cracd, Creb1, Creb3, Creg1, Crtc1,
Crtc2, Cs, Csnk1a1, Csnk1d, Csnk1g1, Csnk1g2, Csnk2b, Cstf1, Cstf2, Cstf2t, Cstf3, Ctbp1, Ctdnep1, Ctnna3, Ctnnbl1, Ctxn1, Cuedc2, Cul4a, Cul7, Cyb561d1, Cyb561d2, Cyb5a, Cyb5b, Cyb5d1, Cyb5r1,
Cyb5r3, Cyba, Cyc1, Cyp26c1, Cyp27b1, Cyp2d37-ps, Cyp2t4, Cyp4b1-ps2, Cyren, D030047H15Rik, D030056L22Rik, D130043K22Rik, D17H6S53E, D330023K18Rik, D330050I16Rik, D430020J02Rik, D4Ertd617e, D5Ertd579e, Daam1, Dapk3, Dazap1, Dazap2, Dazl, Dbil5, Dbnl,
Dctpp1, Dcun1d1, Dcun1d5, Dcxr, Ddah2, Ddx11, Ddx17, Ddx18, Ddx28, DEAR1, Decr2, Dedd2, Defb7, Dele1, Dennd10, Depdc1a, Depdc1b, Depdc5, Dhcr7, Dhdh, Dhfr, Dhps, Dhrs1, Dhrs13, Dhrs4,
Dhx8, Dhx9, Diaph1, Diaph3, Dido1, Dis3, Dkc1, Dlat, Dlg1, Dlgap5, Dlst, Dmac1, Dmac2, Dmxl1, Dnaaf9, Dnajb14, Dnajb7, Dnali1, Dnase1l1, Dnase1l2, Dnase2a, Dnd1, Dnmt3aos, Dok3, Dolpp1,
Donson, Gpt, Dph7, Dpm3, Drc10, Drosha, Dscc1, Dtnbp1, Dtwd1, Dtwd2, Dus1l, Dus2, Dus3l, Dusp28, Dvl2, Dxo, Dynlt4, E130018N17Rik, E130112N10Rik, E130215H24Rik, E130317F20Rik, E230016M11Rik, E2f2, E330033B04Rik, Ears2,
Eef1a1, Eef1akmt1, Eef1b2, Eef1e1, Efcab9, Efhd2, Egfl8, Ehbp1l1, Eif2ak1, Eif4a1, Elac2, Eldr, Elf1, Elf2, Elf3, Elk4, Ell2, Ell3, Elmo2, Elmo3, Elof1, Elovl1, Elp2, Elp3, Elp5,
Elp6, Emc1, Emc10, Emc3, Emc4, Emc6, Emc8, Emc9, Eme1, Eme2, Emg1, Emilin1, Eml2, Eml3, Emp3, Endog, Endov, Eno1, Eno3, Enoph1, Enpp4, Ensa, Entpd4, Entpd7, Eny2,
Eogt, Epb41, Epb42, Epm2aip1, Epn1, Eras, Erg28, Eri1, Eri2, Eri3, Erlec1, Erln, Ermard, Erp29, Evi2a, Evi2b, Evi5, Exoc1, Exoc2, Exoc3, Exoc3l, Exoc4, Exoc5, Exoc6, Exoc7,
Exoc8, F2, F630206G17Rik, Fadd, Faf1, Faf2, Fahd1, Fam110a, Fam111a, Fam117a, Fam120a, Fam13b, Fam174c, Fam209, Fam20b, Fam220a, Fam227a, Fam229a, Fam229b, Fam241a, Fam24a, Fam32a, Fam98c, Fan1, Fancd2,
Fasn, Fastk, Fastkd1, Fastkd2, Fastkd3, Fastkd5, Fbxl3, Fbxl6, Fbxo3, Fbxo46, Fbxo5, Fbxo6, Fbxo7, Fbxo9, Fbxw11, Fbxw2, Fbxw4, Fbxw5, Fbxw7, Fbxw8, Fbxw9, Fcer1g, Fdft1, Fdx2, Fdxacb1,
Fech, Fem1al, Fen1, Fer, Fignl1, Fkbp15, Fkbp1a, Fkbpl, Flot1, Flot2, Fnbp4, Fndc4, Fndc5, Fnip1, Fnip2, Fnta, Fntb, Fos, Foxj2, Foxk1, Foxk2, Foxm1, Foxn3, Foxo3, Foxo4,
Foxp1, Foxred1, Foxred2, Frey1, Frs2, Frs3os, Fryl, Fsbp, Fscn3, Fth1, Ftl1, Fto, Ftsj1, Ftsj3, Fuom, Fus, Fuz, Fv1, Fxn, Fyn, Fzd7, Gaa, Gadd45g, Gak, Gal3st2b,
Galk1, Galk2, Galns, Gamt, Ganab, Ganc, Gapdh, Gar1, Garin5a, Gars1, Gart, Gas2l1, Gas5, Gata1, Gatc, Gba1, Gba2, Gbf1, Gcc1, Gcnt7, Gdap10, Gdpgp1, Gen1, Get1, Get4,
Gfap, Gfer, Gfm1, Gfm2, Gga1, Gga2, Gga3, Ggcx, Ggn, Ghrl, Gid8, Gins4, Gla, Glb1l, Glce, Glt8d1, Cycs, Gm10416, Gm10785, Gm10804, Gm10814, Gm10941, Gm11201, Gm12191, Gm12238,
Gm12250, Gm12359, Gm12409, Gm12503, Gm12522, Gm14023, Gm14057, Gm15401, Gm15446, Gm15612, Gm15708, Gm15760, Gm16287, Gm16523, Gm16576, Gm16617, Gm16675, Gm16677, Gm16793, Gm16796, Gm16845, Gm16853, Gm16861, Gm16907, Gm16938,
Gm16973, Gm16982, Gm16998, Gm17801, Gm19395, Gm1943, Gm19557, Gm20300, Gm20337, Gm20604, Gm20605, Gm2061, Gm3716, Gm4013, Gm4285, Gm5088, Gm614, Gm6548, Gm6654, Gm6682, Gm8363, Gm8615, Gm9776, Gm9895, Gm9961,
Gmeb1, Gmeb2, Gmnn, Gnasas1, Gnat2, Gng13, Gng14, Gnl3l, Golm1, Golph3l, Gp1bb, Gp5, Gp9, Gpank1, Gpn2, Gpr135, Gpr146, Gpr21, Gpr52, Gramd4, Grap2, Grcc10, Grifin, Grik5, Grina,
Grk5, Gsdma3, Gskip, Gss, Gsto2, Gstp2, Gtpbp1, Gtpbp2, Gtpbp3, Gtpbp4, Gtpbp6, Gtpbp8, Gtse1, Gucd1, Gsr, Gypa, Gypc, Gys1, Gzmm, H13, H19, H1f3, H1f4, H1f5, H1f6,
H2-T10, H2-T11-ps, H2-T22, H2-T23, H2-T24, H2ac22, H2ac23, H2ac4, H2ac8, H2al1k, H2al1o, H2ax, H2bc14, H2bc18, H2bc21, H2bc22, H2bc23, H2bc24, H2bc8, H3c1, H3c10, H3c11, H3c13, H3c14, H3c15,
H3c2, H3c3, H3c4, H3c6, H3c7, H3c8, H4c1, H4c11, H4c12, H4c16, H4c17, H4c18, H4c2, H4c3, H4c4, H4c8, Hacd2, Hace1, Hadha, Hadhb, Haghl, Hal, Hapstr1, Haus1, Haus2,
Haus3, Haus4, Haus5, Haus6, Haus7, Haus8, Hba-a1, Hba-a2, Hbb-b1, Hbb-b2, Hbb-bh1, Hbb-bh2, Hbb-bs, Hbb-y, Hcfc1r1, Ppox, Hdac1, Hdac10, Hdac11, Hdac2, Hdac3, Hdac4, Hdac6, Hdac7, Hdgfl2,
Heatr5a, Heatr5b, Hemk2, Herpud1, Hexd, Hexim1, Hexim2, Hgs, Hif1an, Higd1a, Higd1b, Higd2a, Hinfp, Hint1, Hint3, Hira, HIST1H2AP, Hk1, Hmces, Hmg20a, Hmg20b, Hnrnpul1, Hnrnpul2, Hp1bp3, Hpf1,
Hps6, Hras, Hs6st1, Hsd11b2, Hsd17b1, Hsd17b8, Hsd3b7, Hspa12b, Hspa1b, Htatip2, Htt, Hus1b, Hyal1, Hyal2, Hyal3, Hycc1, Hycc2, Hyi, Hyou1, Iah1, Iars1, Iars2, Ibtk, Icmt, Id1,
Ide, Idi1, Ier3ip1, Iffo1, Ifi30, Ifi35, Ifitm5, Ifnar2, Ifrd2, Igfals, Igflr1, Igsf3, Igsf6, Ik, Il10rb, Il11ra1, Il17c, Il20rb, Ilk, Ilrun, Immp2l, Impact, Impdh2, Inafm1, Incenp,
Inhca, Ino80b, Insig2, Rif1, Ipmk, Ipo4, Ipo5, Ipo7, Ipo8, Ipo9, Ipp, Ippk, Iqcc, Iqcg, Iqch, Iqck, Iqub, Irak1, Irak2, Irf2, Irf3, Irf7, Irf9, Irgq, Irs2,
Irs3, Iscu, Isg20l2, Ist1, Isy1, Isyna1, Itch, Itgb1bp1, Itgb1bp2, Itpkc, Itpripl1, Izumo4, Jade3, Jak2, Jak3, Jarid2, Jmjd8, Jmy, Josd2, Jpt1, Jpx, Kbtbd2, Kbtbd3, Kbtbd4, Kbtbd7,
Kbtbd8, Kcmf1, Kcnab3, Elk1, Kcnj14, Kcnk5, Kcnk7, Kcnn4, Kcnrg, Kctd2, Kctd3, Kctd5, Kctd7, Kctd9, Kdelr1, Kdelr2, Kdg4, Kdm6b, Kdm8, Kif4, Kiss1r, Klc1, Klf1, Klf3, Klf6,
Klhl11, Klhl12, Klhl17, Klhl20, Klhl21, Klhl23, Klhl25, Klhl26, Klhl7, Klhl9, Kmt5a, Kntc1, Kpna1, Kpna2, Kpna3, Kpna4, Kpna6, Kpnb1, Krcc1, Krtcap3, Kyat1, L3mbtl1, Lactb2, Lamtor1, Lamtor2,
Lamtor3, Lamtor4, Laptm4a, Larp1, Larp7, Lars2, Las1l, Lats1, Lcorl, Ldlrad1, Letmd1, Lifr, Lig1, Lin28b, Lin37, Llph, Lmf2, Lmln, Lmna, Lmntd2, Lmo2, Lnpep, Lnx2, LOC547349, Lrp10,
Lrrc25, Lrrc3, Lrrc39, Lrrc4, Lrrc40, Lrrc51, Lrrd1, Lrrfip2, Lsm14a, Lsm14b, Lsmem1, Lsr, LTO1, Ly6g5b, Lypla2, Lyrm2, Lysmd1, Lysmd3, Lysmd4, Lztfl1, Lztr1, Lzts1, Lzts2, Mab21l2, Madd,
Maea, Maf1, Mafg, Mafk, Mageb3, Maml1, Man1a, Manf, Map1lc3b, Map2k2, Map3k11, Mapda, Mapk1ip1, Mapk9, Mapkap1, Mapkapk5, Mapre1, MARC2, Marchf2, Marchf3, Marchf5, Marchf6, Marchf7, Marchf8, Marcksl1-ps4,
Marf1, Mark2, Mars1, Mau2, Mavs, Mbd1, Mbd2, Mbd3, Mbd4, Mbd6, Mbtps1, Mc1r, Mcat, Mcl1, Mcm2, Mcm3, Mcm4, Mcm5, Mcm6, Mcm7, Mcm8, Mcmbp, Mcph1, Mdc1, Mdh2,
Mdm2, Mdm4, Mdn1, Mdp1, Mea1, Meaf6, Mecr, Med1, Med4, Med6, Med7, Med8, Med9, Mef2d, Melk, Men1, Mepce, Metap1d, Mettl26, Mettl28, Mfap2, Mfap3, Mfap4, Mfsd2b, Mgat4a,
Mgat4b, Mgst3, Mia, Micall2, Micos10, Micos13, Micu1, Midn, Mien1, Mier1, Mier3, Miip, Mir101a, Mir101b, Mir103-1, Mir103-2, Mir106b, Mir107, Mir1193, Mir1249, Mir126a, Mir135a-1, Mir150, Mir154, Mir1839,
Mir1843a, Mir1843b, Mir186, Mir1896, Mir1929, Mir1933, Mir1936, Mir1943, Mir195a, Mir1982, Mir1a-2, Mir1b, Mir200c, Mir22hg, Mir25, Mir26b, Mir29a, Mir29b-1, Mir301b, Mir302a, Mir302b, Mir302c, Mir302d, Mir3057, Mir3058,
Mir3060, Mir3061, Mir3062, Mir3063, Mir3064, Mir3066, Mir3067, Mir3068, Mir3069, Mir3070a, Mir3070b, Mir3071, Mir3074-1, Mir3075, Mir3076, Mir3077, Mir3082, Mir3087, Mir3091, Mir3094, MIR3096, MIR3096B, Mir3097, Mir30d, Mir30e

Set: H3K36me3 erythroblast mm9
